# intracellular ligand-gated ion channel activity

Organism: Homo sapiens
Source: Harmonizome dataset GO Molecular Function Annotations
Set type: molecular function
Association: gene-molecular function associations from curated gene annotations
Measurement: association by literature curation

Catalysis of the transmembrane transfer of an ion by a channel that opens when a specific intracellular ligand has been bound by the channel complex or one of its constituent parts. (Gene Ontology, GO_0005217)

Genes (23):
- HCN4 (hyperpolarization activated cyclic nucleotide gated potassium channel 4)
- MCOLN1 (mucolipin TRP cation channel 1)
- HCN2 (hyperpolarization activated cyclic nucleotide gated potassium and sodium channel 2)
- TPCN2 (two pore segment channel 2)
- CNGB3 (cyclic nucleotide gated channel subunit beta 3)
- ITPR3 (inositol 1,4,5-trisphosphate receptor type 3)
- HCN1 (hyperpolarization activated cyclic nucleotide gated potassium channel 1)
- TPCN1 (two pore segment channel 1)
- CNGA4 (cyclic nucleotide gated channel subunit alpha 4)
- FKBP1B (FKBP prolyl isomerase 1B)
- ITPR2 (inositol 1,4,5-trisphosphate receptor type 2)
- CNGB1 (cyclic nucleotide gated channel subunit beta 1)
- AQP1 (aquaporin 1 (Colton blood group))
- CNGA1 (cyclic nucleotide gated channel subunit alpha 1)
- KCNA10 (potassium voltage-gated channel subfamily A member 10)
- RYR2 (ryanodine receptor 2)
- ITPR1 (inositol 1,4,5-trisphosphate receptor type 1)
- CNGA2 (cyclic nucleotide gated channel subunit alpha 2)
- RYR3 (ryanodine receptor 3)
- CNGA3 (cyclic nucleotide gated channel subunit alpha 3)
- PKD2 (polycystin 2, transient receptor potential cation channel)
- RYR1 (ryanodine receptor 1)
- CFTR (CF transmembrane conductance regulator)

Link: http://amigo.geneontology.org/amigo/term/GO:0005217
